Organism: Candidozyma auris
Source: Gene Ontology annotations
Aspect: biological process
Evidence codes: IEA electronic annotation

Genes annotated directly: acts upstream of or within, IEA (4):
B9J08_000474, B9J08_001798, B9J08_002308, CJI97_002459

Further genes annotated to more specific terms (1):
B9J08_003765

GO term: phosphatidylinositol phosphate biosynthetic process
The chemical reactions and pathways resulting in the formation of phosphatidylinositol phosphate.
Identifier: GO:0046854
Synonyms: phosphatidylinositol phosphate biosynthesis; PIP biosynthesis; PtdInsP biosynthesis
Parent terms: is a glycerophospholipid biosynthetic process
Child terms with annotated genes: phosphatidylinositol-3-phosphate biosynthetic process (1)
